# short chain acyl-CoA dehydrogenase deficiency

Organism: Homo sapiens
Source: DISEASES (Jensen lab), knowledge channel; confidence from 1 to 5

A lipid metabolism disorder that is characterized by deficiency of the enzyme short chain acyl-CoA dehydrogenase that results in the inability to convert short chain fatty acids.

Genes annotated directly (1):
- ACADS (acyl-CoA dehydrogenase short chain): confidence 5, MedlinePlus

Identifier: DOID:0080154
Synonyms: ACADSD; ACADS deficiency; Acyl-Coa dehydrogenase, short-chain, deficiency of; Deficiency of Butyryl-Coa Dehydrogenase; Lipid-Storage Myopathy Secondary to Short-Chain Acyl-Coa Dehydrogenase Deficiency; SCADD
Parent terms: is a lipid metabolism disorder
